abnormality of the rib cage
Homo sapiens, Harmonizome dataset GWASdb SNP-Phenotype Associations

A morphological anomaly of the rib cage. (Human Phenotype Ontology, HP_0001547)

Link: http://jjwanglab.org/gwasdb/gwasdb2/gwasdb2/go_trait/HP:0001547
Set type: phenotype
Association: gene-phenotype associations by manual GWAS curation
Measurement: genetic association by data aggregation from genome-wide association and other genetic association studies

Genes (365):
HLA-DRA, IL23R, STAT4, TSBP1, LPP, ATG16L1, NOTCH4, TNXB, BLTP1, OTUD3, ATXN2, ITGAM, HLA-DPA1, ERBB3, BAG6, TAP2, MCCD1, CARINH, HLA-F-AS1, EHMT2, CLEC16A, HLA-DMB, C2, NAA25, CD58,
NKX2-3, ETS1, CTSH, HLA-DQA2, HLA-DQB2, HLA-DRB4, IL13, EVI5, TAGAP, ZGPAT, CFB, TRAF1, TNFRSF1A, TNFSF14, AHI1, TNPO3, LACC1, BTNL2, PUS10, TNIP1, HLA-DQA1, TNFAIP3, GSDMB, CEP43, MST1,
MMEL1, BACH2, GLIS3, ANKRD55, CD86, SIRPG, IL2RA, HLA-DMA, CCR6, CD69, IFIH1, PRKD2, CYP24A1, METTL1, CDSN, PSORS1C1, POU5F1, CTLA4, CBLB, STAT3, SP140, PTPN2, TNFSF15, TCF19, SLC30A7,
KIF1B, BANK1, RNF5, BRD2, NCOA5, SPRED2, PPT2, CDKAL1, ZMIZ1, STAT2, LOC100506459, ITLN1, JAZF1, INAVA, ATXN2L, AGAP2, HORMAD2, SBNO2, DHX16, ICOSLG, AGER, TIMMDC1, MALT1, CD247, CD6,
IGF2, PHRF1, DKKL1, MAPK1, ZNF767P, SKAP2, ICOS, RNASEL, HLA-DPB1, PXK, PLEK, PVT1, ARHGAP31, CD40, CLECL1, CD226, SPATA2, MPV17L2, MERTK, C6orf15, ADAD1, SLC15A2, UBASH3A, BATF, CIMAP1B,
IL7R, CTNNA3, MLANA, ZFP90, LOC100506047, SLC44A4, IL17REL, MACIR, FAM107A, HLA-F, RPS6KB1, KCNMA1, ZBTB46, MANBA, SOX5, PRRC2A, HSPA1L, WHR1, MGAT5, EPS15L1, SKIC2, HCG22, HACE1, PRKRA, SPEF2,
LOC100294145, NELFE, SAE1, AK5, SUMF1, MSH5, MPHOSPH9, MYNN, SNHG28, TMEM39A, CLSTN2, SYK, GRB10, ARHGEF10, GPC5, PVR, ZNF433, KIF21B, VAV2, TRIM31, KANK1, MUCL3, LINC01551, ASAP1, PDZRN4,
CSMD1, LEKR1, NDFIP1, DNAJB11, RAPGEF5, RPL5, RREB1, RELN, FCRL3, NRXN1, MOG, C1GALT1, ALPK2, TRIM2, EGFL6, CHST12, PLCL2, NLRP11, CARMIL1, SLC24A3, TIAM1, TOGARAM2, TLL1, PCSK5, YWHAG,
MET, AXDND1, OPCML, TG, KPNB1, IL12A, LOC100506023, NCKAP5, GPR75-ASB3, SAMD12, VTI1A, POPDC3, POU2F3, FHIT, DDX39B, IMMP2L, HSDL1, ETV6, CDH18, PCDH7, DYSF, DIPK1A, ELMO1, ERBB4, PHACTR2,
HS6ST3, TRIM10, HDAC9, SDCBP2, NXN, TBC1D4, CLDN14, RNF213, PARD3B, TNKS, SMAD3, EFNA5, APBB1IP, MCTP2, CNDP2, GRM7, DGKQ, DPPA2, PKIA, HEMK1, RBMS3, CCHCR1, MAML3, GATC, CYFIP1,
NKAIN2, ALDH1A2, EVA1A, HSD17B2, CD300A, ZNF423, NSD1, CASK, COL27A1, SLIT3, NPHS2, DENND1A, ERG, TGFBR3, LRRC4C, PSORS1C2, ANKRD26P3, GRIK1, NRG1, GALNT17, CTNND2, STX8, E2F5, MAGEB10, TNP2,
RBFOX1, TRAPPC9, ST6GALNAC3, LOC388210, CACNA2D1, CPVL, MUC22, PTCHD1-AS, CPE, KSR2, ARHGEF12, CADM2, MUC21, SYN3, ZBTB20, CRACD, CPNE4, AACS, RIN2, BABAM2, ARHGEF3, TRIM26, ASB3, APOM, DNAAF4,
A2ML1, PLXNA2, CNTN6, ROBO2, OSBP2, NCF4, IL6, EPHA6, SFSWAP, LOC158435, RPS6KA1, ARHGAP17, PPP3CA, ZFP69, IL7, RAB3B, HNRNPLL, RRP1B, ALK, ARMC9, GFI1, AGBL1, KDM4C, TSPAN16, IRAK2,
GRIK4, GIMAP1-GIMAP5, DSCAML1, NOL10, TENM4, CENPM, AGPAT1, CHODL, RSPO2, NPAS3, C1QB, SUSD3, DOCK2, SORBS2, CADPS2, FBXO32, USP8, HPGDS, DNM3, LRRK1, UNC5B, PTGER3, CTNNA2, ICAM3, PDZD2,
CDH11, TTYH2, IL12RB2, HAPLN1, COL25A1, PAK5, TAFA1, MXD1, HDGFL3, DIAPH1, CYB5B, LOC440600, KLRB1, DSCAM, STK39
